Organism: Drosophila melanogaster
Source: Gene Ontology annotations
Aspect: molecular function
Evidence codes: IBA biological aspect of ancestor; IEA electronic annotation; ISS sequence or structural similarity

Genes annotated directly (2):
- Odc2: enables, IEA; ISS; IBA
- Odc1: enables, IEA; ISS; IBA

GO term: ornithine decarboxylase activity
Catalysis of the reaction: L-ornithine + H+ = CO2 + putrescine.
Identifier: GO:0004586
Parent terms: is a carboxy-lyase activity
